Transcription factor: BNC1 (basonuclin zinc finger protein 1)
Species: Homo sapiens
Database: ChEA3 tissue library, heart
Content: genes co-expressed with the factor in samples of this tissue

Co-expressed genes (300):
MYRF, SLC7A7, RSPO1, TMEM151A, ARSI, PTPRF, ATP7B, CLDN15, ANXA8, LDOC1, TMEM37, LGALS2, SCRN1, SPTBN2, TRANK1, TAFA3, SLC36A1, PITX2, HNRNPA1P33, BICDL1, UPK2, KDELR1, GLMP, PLXNB2, MAPK8IP2,
CHD3, REC8, RHOU, TTYH3, PLS3, RNF128, MAGED1, PHF23, MFAP2, ASIC2, SQLE, DNAJC22, GNPDA1, SLC16A13, DBN1, TSPAN5, KRT19, ARHGEF34P, LHX2, KIRREL1, KB-1269D1.8, POGLUT2, RRBP1, RPP25, YKT6,
MMP14, FADS2, MAB21L2, DZIP1, ANXA8L1, TMEM98, CACNB3, PIK3R2, KIF3B, PDIA3, CANT1, LRRC1, FZD2, NECTIN2, SCAMP4, IGF2, ASPHD1, PTK7, KYAT3, NEU1, TM9SF4, SUFU, STK36, OLFML3, CLSTN3,
CD276, SND1, DAP, GPX8, GANAB, TMEM235, PPIB, AGRN, BACE1, TNFRSF21, GALNT9, SSR2, MAGED4B, STT3A, ENTPD7, SERPINE3, SEZ6L2, CLIP3, CEMIP2, TCTN3, NHERF1, ITGA3, ELF4, OSTC, LRRC42,
SOWAHB, ADAMTS3, ZNF497, SLIT3, TBX18, PRR5, FRZB, FAM110C, HSD17B14, FKBP10, CPNE7, ERGIC3, SLC34A2, DPEP1, MARVELD1, SLIT2, GPRC5C, FBXO10, TP53, SRC, ARHGEF5, ASXL1, PABPC1L, CUL7, CREB3L3,
DSG4, NYNRIN, DDOST, SLC16A3, IDH1, SMKR1, CCNE1, ITM2C, DDR1, SCARB1, MEST, ZNF425, DCTD, SSTR3, CALR, UPK3B, FAM171A1, PGAP6, APMAP, KCTD8, ABL1, RBBP8NL, DRD2, CDK4, CTAGE8,
RPN2, LRRN2, STXBP2, SLC37A3, FTL, XXYLT1, ACIN1, ZNF804A, ZNF618, MPZL1, ARF3, PON2, SIGMAR1, DAPK1, ARPC3, ARF4, BLMH, SARAF, MYO1D, MYH10, CAPN2, TMED9, YARS1, ALDH18A1, EPS8L2,
HKDC1, FTH1, VAT1, ENC1, WT1, WNT2B, SLC39A6, ACLY, PLPP6, EDC3, ISY1-RAB43, SNX30, MDFI, IP6K1, MINPP1, TPST1, SLC39A7, PSD, PIEZO2, SEC13, GBA1LP, ACTR2, ATXN7L3, GRINA, HMGCR,
GAREM2, AC012512.1, MEIS3, ADGRA2, TCAF1, S100A10, APP, PANX2, LASP1, TMSB10, CLBA1, RPL29P19, MSMO1, TRAF7, CAPN6, COPB2, CDH11, C17orf100, APBA2, SDC1, SMPD3, CPXM1, SEC61A1, SEC31A, PGLS,
FAM171A2, HTR1E, PAPSS1, STRA6, FAM32A, DNAI3, XPO6, GALNT10, MAPK7, CTAGE15, SPARC, CRB2, LRP2, GBA1, IFT52, ZNF469, DHCR7, SIPA1L1, SPHK2, PRKCSH, TPM4, CNN3, TMED3, ATP13A2, COL3A1,
AP1S1, LRRC59, VPS41, EZR, CCNG2, TSHZ3, PCNX3, PYCR1, TMEM132A, C1QTNF6, RAI14, KRT24, ZNF512B, CEP164, ARMC9, PIGG, TLCD3A, LIMK2, ARFIP2, RAB36, SMO, GPR156, RP4-740C4.5, PCDHGB4, EXT2,
CYP2W1, PXDN, EFNB2, NELL1, KLK5, NAGK, SNX2, VWA5A, VASN, OAT, ASH2L, DPP4, TRIM46, SEMA4F, UBA1, GRN, CYTH2, PRAF2, ZNF815P, FBXO17, UCHL1, LSS, SFRP5, RGL1, CNPY4
